Hepatitis Chronic
Homo sapiens, miEAA, MNDR precursor

microRNAs (141):
hsa-mir-7-3, hsa-mir-320c-2, hsa-mir-516a-1, hsa-mir-518a-1, hsa-mir-550a-3, hsa-mir-515-2, hsa-mir-129-1, hsa-mir-519a-2, hsa-mir-101-2, hsa-mir-376a-2, hsa-mir-16-2, hsa-mir-550a-1, hsa-mir-1184-1, hsa-mir-133a-1, hsa-mir-105-2, hsa-mir-513a-1, hsa-mir-1233-1, hsa-let-7a-3, hsa-mir-103a-2, hsa-mir-103a-1, hsa-mir-1302-7, hsa-mir-941-3, hsa-mir-515-1, hsa-mir-7-1, hsa-mir-103b-1,
hsa-mir-9-2, hsa-mir-378d-2, hsa-mir-199a-1, hsa-mir-1-1, hsa-mir-548d-2, hsa-mir-153-2, hsa-mir-329-1, hsa-mir-512-1, hsa-mir-151a, hsa-mir-124-1, hsa-mir-19b-2, hsa-mir-663a, hsa-mir-3130-2, hsa-mir-138-1, hsa-mir-199a-2, hsa-mir-105-1, hsa-mir-153-1, hsa-mir-16-1, hsa-mir-1302-5, hsa-mir-29b-1, hsa-mir-196a-2, hsa-mir-124-3, hsa-mir-1302-6, hsa-mir-521-2, hsa-mir-329-2,
hsa-mir-514a-2, hsa-mir-516b-1, hsa-mir-1285-1, hsa-mir-196a-1, hsa-mir-509-2, hsa-mir-135a-2, hsa-let-7a-1, hsa-mir-320c-1, hsa-mir-451a, hsa-mir-9-1, hsa-mir-92a-2, hsa-mir-3179-3, hsa-mir-320b-1, hsa-mir-514a-3, hsa-mir-1972-1, hsa-mir-128-2, hsa-mir-548a-2, hsa-mir-941-4, hsa-mir-509-1, hsa-mir-92a-1, hsa-mir-194-2, hsa-mir-550b-2, hsa-mir-3179-2, hsa-mir-218-1, hsa-mir-1302-2,
hsa-mir-521-1, hsa-mir-135a-1, hsa-mir-548a-3, hsa-mir-124-2, hsa-mir-1302-8, hsa-mir-941-1, hsa-mir-548d-1, hsa-mir-509-3, hsa-mir-526a-2, hsa-mir-550a-2, hsa-mir-181b-1, hsa-mir-218-2, hsa-mir-129-2, hsa-mir-1302-1, hsa-mir-26a-1, hsa-mir-181b-2, hsa-mir-1-2, hsa-mir-138-2, hsa-mir-103b-2, hsa-mir-24-2, hsa-mir-519a-1, hsa-let-7f-1, hsa-let-7f-2, hsa-mir-450a-2, hsa-mir-133a-2,
hsa-mir-378d-1, hsa-mir-450a-1, hsa-let-7a-2, hsa-mir-376a-1, hsa-mir-101-1, hsa-mir-1233-2, hsa-mir-514a-1, hsa-mir-7-2, hsa-mir-9-3, hsa-mir-320d-1, hsa-mir-3130-1, hsa-mir-526a-1, hsa-mir-518a-2, hsa-mir-26a-2, hsa-mir-320d-2, hsa-mir-29b-2, hsa-mir-486-1, hsa-mir-1302-4, hsa-mir-194-1, hsa-mir-548a-1, hsa-mir-30c-1, hsa-mir-203a, hsa-mir-181a-2, hsa-mir-516a-2, hsa-mir-516b-2,
hsa-mir-512-2, hsa-mir-19b-1, hsa-mir-320b-2, hsa-mir-181a-1, hsa-mir-513a-2, hsa-mir-125b-1, hsa-mir-125b-2, hsa-mir-24-1, hsa-mir-664a, hsa-mir-1302-3, hsa-mir-550b-1, hsa-mir-371a, hsa-mir-30c-2, hsa-mir-3179-1, hsa-mir-128-1, hsa-mir-1285-2
